8-cell stage cell (Blastomere), Embryo
Mus musculus, CellMarker 2.0

Cell Ontology: CL:0000353
Papers: Genetic programs in human and mouse early embryos revealed by single-cell RNA sequencing. Nature 2013 (PMID 23892778)
Tissue: Embryo
Condition: normal

Marker genes (12):
- Abcf1 (ATP-binding cassette, sub-family F member 1): single-cell sequencing (PMID 23892778)
- Cdc37 (cell division cycle 37): single-cell sequencing (PMID 23892778)
- Diablo (diablo, IAP-binding mitochondrial protein): single-cell sequencing (PMID 23892778)
- Eif1ad (eukaryotic translation initiation factor 1A domain containing): single-cell sequencing (PMID 23892778)
- Eif4g1 (eukaryotic translation initiation factor 4, gamma 1): single-cell sequencing (PMID 23892778)
- Fam32a (family with sequence similarity 32, member A): single-cell sequencing (PMID 23892778)
- Kdm5b (lysine demethylase 5B): single-cell sequencing (PMID 23892778)
- Med28 (mediator complex subunit 28): single-cell sequencing (PMID 23892778)
- Phax (phosphorylated adaptor for RNA export): single-cell sequencing (PMID 23892778)
- Snu13 (SNU13 homolog, small nuclear ribonucleoprotein (U4/U6.U5)): reported as Nhp2l1; single-cell sequencing (PMID 23892778)
- Yrdc (yrdC domain containing (E.coli)): single-cell sequencing (PMID 23892778)
- Znrd2 (zinc ribbon domain containing 2): reported as Sssca1; single-cell sequencing (PMID 23892778)
